Disease: developmental and epileptic encephalopathy 103
Species: Rattus norvegicus
Database: Rat Genome Database disease ontology annotations
Description: A developmental and epileptic encephalopathy characterized by onset of various types of seizures in the first year of life that has material basis in heterozygous mutation in the KCNC2 gene on chromosome 12q21.
Identifier: DOID:0070389
Synonyms: DEE103; early infantile epileptic encephalopathy 103; KCNC2-RELATED DISORDER
Parent terms: is a autosomal dominant disease; is a developmental and epileptic encephalopathy
Evidence codes: ISO sequence orthology

Genes annotated directly (1):
- Kcnc2 (potassium voltage-gated channel subfamily C member 2): ISO from OMIM; ISO from ClinVar PMID:25741868
